Relations of Homo sapiens DCC in curated interaction databases, through Pathway Commons

DCC interacts with ADAM17 (BioGRID) [PMID 33961781]; ADORA2B (HPRD) [PMID 11048721]; ALB (IntAct/BioGRID) [PMID 15174051]; ALDOB (IntAct/BioGRID) [PMID 24412244]; ANP32B (IntAct/BioGRID) [PMID 24412244]; APPL1 (BioGRID/HPRD) [PMID 12011067]; AR (BioGRID) [PMID 12864730]; BARD1 (BioGRID) [PMID 22990118]; CASP3 (BioGRID/HPRD) [PMID 11248093]; CASP9 (IntAct/DIP/BioGRID/HPRD) [PMID 11248093, 16537496, 19721007]; CNOT6L (BioGRID) [PMID 33961781]; CORO2A (IntAct/BioGRID) [PMID 24412244]; CTSV (IntAct/BioGRID) [PMID 24412244]; DISC1 (IntAct) [PMID 31413325]; E2F1 (BIND) [PMID 12629508]; EIF1AX (BioGRID) [PMID 20434207]; EIF2A (BioGRID) [PMID 20434207]; EIF2B1 (IntAct/BioGRID) [PMID 20434207]; EIF2B2 (IntAct/BioGRID) [PMID 20434207]; EIF2B4 (IntAct/BioGRID) [PMID 20434207]; EIF2S1 (IntAct) [PMID 20434207]; EIF2S2 (IntAct/BioGRID) [PMID 20434207]; EIF2S3 (IntAct/BioGRID) [PMID 20434207]; EIF3E (IntAct/BioGRID) [PMID 20434207]; EIF4E (BioGRID) [PMID 20434207].
DCC interacts with EIF4E3 (IntAct/BioGRID) [PMID 20434207]; EIF5A2 (IntAct/BioGRID) [PMID 20434207]; EZR (IntAct/BioGRID) [PMID 20434207]; FBP1 (IntAct/BioGRID) [PMID 24412244]; FYN (BIND) [PMID 15494732]; HEMGN (IntAct/BioGRID) [PMID 24412244]; ITGB5 (IntAct) [PMID 21642953]; LHX3 (BioGRID) [PMID 33961781]; MAPK1 (IntAct/BioGRID) [PMID 20434207]; MAPK3 (BioGRID/HPRD) [PMID 11986622, 24412244]; MAPKAPK3 (IntAct) [PMID 24412244]; MAZ (IntAct/BioGRID/HPRD) [PMID 11527412, 12509857]; MYO10 (IntAct) [PMID 21642953]; NCK1 (BioGRID/HPRD) [PMID 12149262]; NCOR1 (BIND) [PMID 15494732, 15494733]; NTN1 (IntAct/DIP/BioGRID/HPRD) [PMID 9950216, 12810718, 19721007, 20434207, 26190107]; NTN4 (IntAct/DIP) [PMID 19721007]; PDC (BioGRID) [PMID 33961781]; PITPNA (HPRD) [PMID 16244667]; PTK2 (BIND/IntAct/BioGRID/HPRD) [PMID 15494732, 15494733, 20434207, 28701345]; RASA1 (IntAct/BioGRID) [PMID 24412244]; REEP6 (BioGRID) [PMID 33961781]; RPL10A (IntAct/BioGRID) [PMID 20434207]; RPL13 (IntAct/BioGRID) [PMID 20434207]; RPL23 (IntAct/BioGRID) [PMID 20434207].
DCC interacts with RPL28 (IntAct/BioGRID) [PMID 20434207]; RPL38 (IntAct/BioGRID) [PMID 20434207]; RPL5 (IntAct/BioGRID) [PMID 20434207]; RPS10 (IntAct/BioGRID) [PMID 20434207]; RPS13 (IntAct/BioGRID) [PMID 20434207]; RPS23 (IntAct) [PMID 20434207]; RPS24 (IntAct/BioGRID) [PMID 20434207]; RPS4X (BioGRID) [PMID 20434207]; RPS6 (IntAct/BioGRID) [PMID 20434207]; RRBP1 (IntAct/BioGRID) [PMID 30021884]; SFRP2 (IntAct/BioGRID) [PMID 24412244]; SIAH1 (BIND/IntAct/BioGRID/HPRD) [PMID 9334332, 9858595, 31413325]; SIAH2 (BIND/BioGRID/HPRD) [PMID 9334332, 9858595]; TBC1D2 (IntAct/BioGRID) [PMID 24412244]; TDRD7 (IntAct/BioGRID) [PMID 24412244]; TMOD1 (IntAct/BioGRID) [PMID 24412244]; TRIM67 (BioGRID) [PMID 29911180]; TRIM9 (BioGRID) [PMID 28701345, 29911180]; TRMO (IntAct/BioGRID) [PMID 24412244]; TSTD2 (IntAct/BioGRID) [PMID 24412244].